# photoreceptor cell R7 of pale ommatidium

Organism: Drosophila melanogaster
Source: FlyBase phenotype annotations (phenotypic class, or the anatomical structure affected)

Photoreceptor cell R7 that is part of a pale ommatidium and expresses Rhodopsin 3 (Wernet and Desplan, 2004). It outputs to Dm8 neurons in medulla layer M6 (Gao et al., 2008; Sancer et al., 2019). It receives synaptic input from photoreceptor cell R8 of the same column (Takemura et al., 2008; Takemura et al., 2015), mostly in M3 (Takemura et al., 2008).

Genes whose perturbation gives this phenotype (2):
- sev (sevenless): sev<unspecified> PMID:16525464
- ss (spineless): ss<D115.7> (ectopic, somatic clone) PMID:16525464

Identifier: FBbt:02000006
Synonyms: pR7; R7p
Parent terms: is a photoreceptor cell R7; part of pale ommatidium
